Organism: Mus musculus
Source: miEAA, miRPathDB GO Biological process mature

microRNAs (18):
mmu-miR-1224-5p, mmu-miR-135a-5p, mmu-miR-135b-5p, mmu-miR-1968-5p, mmu-miR-3058-5p, mmu-miR-3074-1-3p, mmu-miR-3077-3p, mmu-miR-328-3p, mmu-miR-331-3p, mmu-miR-335-5p, mmu-miR-3475-3p, mmu-miR-369-5p, mmu-miR-378a-3p, mmu-miR-409-3p, mmu-miR-486a-5p, mmu-miR-486b-5p, mmu-miR-493-3p, mmu-miR-673-3p

microRNA set: regulation of immune response
